Organism: Homo sapiens
Source: ChEA3 tissue library, liver
Content: genes co-expressed with the factor in samples of this tissue

Co-expressed genes (300):
RP11-777B9.5, NKD1, MKRN5P, ASXL2, ZFHX4, NFAT5, BDP1, PEG3, EEF1A1P5, PARD3B, GIGYF2, PGM5P2, ASH1L, ZIM2, EP400, VPS13B, PCDH19, RP11-759A9.2, IGFN1, CCT7P2, BAZ2B, RBM33, TEX101, SIAE, RP11-290L7.3,
CREBBP, CSN1S2AP, TPM3P7, RHOT1P2, UTRN, PRRC2C, RP11-432M8.21, CTC-471F3.5, INO80D, ROCK2, RP11-571E6.4, AC127070.1, TAS2R7, AC017028.1, RP11-536C10.3, AC018442.1, AC012066.1, SETP21, CTB-79E8.3, UBN2, HYDIN2, GML, TAS2R9, RP11-643N23.1, AL133475.1,
CACNA1S, MAGI3, GJA1P1, CTD-2535L24.2, AKAP9, RP11-293G6__B.8, FIGN, MYH7B, USP34, ZNF264, GS1-309P15.3, CCDC88A, RP11-47I22.4, AGO2, GXYLT1P2, NPIPB5, ANKRD36, KMT2C, FRRS1L, RP11-520B13.8, RP11-159H10.4, HDAC4, ZNF507, PHB1P6, MTND3P5,
RP11-546M4.1, RBM12B, MAST4, VPS54, NIP7P2, ELK4, NIPBL, ATRX, AC104651.3, NCOA2, PPP1R9A, FAM169A, GEMIN8P3, DNAH14, GUSBP9, MAB21L3, MTRNR2L7, TPT1P8, MTCO1P1, BRAF, ANAPC1P1, RPL6P2, ATAD2B, ATXN2, GPRC5D,
RP11-792A8.1, GTF3AP5, MTCO1P30, BLTP1, AC013410.1, RPL7P14, RPS3P7, TAS2R39, ASTN2, KANSL1L, KCNK3, MRTFB, PUM2, FREM1, TBX4, AAK1, ALDH7A1P2, CCDC144A, PGAP1, BNIP3P27, CHD9, PPATP1, CH17-64J14.4, TACC1, RP11-107C10.1,
RP11-74E24.2, SRCAP, ZBTB37, RPL23AP29, MTHFD2P6, RPS20P1, IFNWP15, SFSWAP, CTBP2P7, AC009948.7, ANKRD17, THAP12P4, RP11-962G15.2, BPTF, KCTD9P5, AC004945.1, CCDC144BP, RP11-109M19.4, RP11-50B3.1, CTA-313A17.2, FSIP2, OR1L6, RP4-669B10.6, RIMKLBP1, CDC42EP3P1,
SKINT1L, DDX3P2, POTEC, SPDYE4, SFT2D2, AC007386.3, VDAC1P13, HMGN1P12, YBX1P8, RP11-174O3.4, AC138645.2, TMEM245, MTR, ROBO1, CTAGE12P, RELN, CHGB, INTU, OR2AE1, SPCS2P3, ERC1, POU2F1, POGZ, ARF1P2, FAM228B,
ANKRD11, GON4L, TBX3, AC073150.6, DRC11, ZNF84, HMGN1P28, GDF7, RPL23AP35, RP11-556G22.1, ZNF623, RPL35P3, ZCCHC14, RP11-731D1.3, RP11-995C19.2, AC007041.2, NOPCHAP1, RP11-159H10.1, PPP2R2DP1, MIPOL1, RP11-393N21.1, RP11-263I1.1, AC006960.5, BIRC6, NANOGP4,
COX5BP3, AC009541.1, AC104058.1, HECTD4, RP11-1264N5.1, ZNF417, MTCO3P39, TNRC6A, TBCK, RP5-972B16.2, UGT1A12P, BRWD1, LPP, RPL23AP90, PHC3, STK3, RP11-78F17.3, GCC2, RP11-109L13.5, GPRASP1, RP11-142I2.1, MYF5, WDR35, ITSN2, AC009303.3,
NSRP1P1, TNRC6B, MBNL3, AC017079.3, CHD7, OR2A2, ANKRD36B, RP11-1415C14.3, AC073109.2, ERICH3, POLHP1, SIGLEC31P, FRAS1, RPL5P16, AC006116.13, TMEM252, PURA, KIF3A, RPS6P22, BRWD3, ENPP7P12, FMNL2, SDHDP2, RP11-241J12.1, RP11-274B21.1,
FAM149B1P1, RP11-524L6.4, MAML3, MTND6P15, PMFBP1, RP11-798G7.4, OR5AW1P, PHF3, ZNF608, CATSPERT, EPC2, USF3, HYDIN, RASAL2, CTD-2015B23.2, RPS3AP29, AC006355.3, MDM4, ZBTB10, RSPH6A, GOLGB1, ZHX2, RP11-153M7.1, RP11-1070B7.3, ZNF233,
ZNF235, CEP290, MTCO1P31, CSRNP3, KMT2A, MORF4L1P5, RP11-525G12.1, SPEF2, CRHR2, ITPR2, ARL13A, CTC-559E9.9, RP11-374M1.10, TSGA10, KMT2E, RPAP2, GCSHP4, PDCL3P5, RP11-844P9.4, GAPDHP47, RP11-124L9.1, PDE4D, SIPA1L3, CTD-2027I19.2, NT5C1B-RDH14

Transcription factor: ZNF704 (zinc finger protein 704)
